DKMG CENTRAL NERVOUS SYSTEM
Homo sapiens, Enrichr library Cancer Cell Line Encyclopedia

Set type: genes highly expressed in a cancer cell line relative to other lines
Resource: https://portals.broadinstitute.org/ccle/home

Genes (167):
ABCA8 ABI3BP ADAMTS2 ADAMTS5 ADGRG7 AGTR1 ANGPT2 ANKAR ANOS1 ARHGAP20 ARHGAP24 ASPN ATP6V1G3 B3GALT2 BGN C11orf87 C3orf80 CADM3 CALCRL CARMN CCDC102B CCL27 CHSY3 CIMIP6 CMKLR1
COL11A1 COL14A1 COL15A1 COL21A1 COL3A1 COL5A3 CSPG4 CTRB2 CXCL12 CYP27C1 CYP2A6 CYP46A1 DNM3 DNM3OS DOK5 DPT DSPP EBF2 ECM2 ENPP7 EPHA3 FAP FIBIN FLJ43390 FUT5
GALNT16 GALNT9 GARIN1A GARIN4 GARIN6 GLP1R GOT1L1 GPR37L1 GRIA3 HGF HMCN1 HOXD12 HSPB3 HTR2A IL17D IL22 ITGA11 ITGBL1 KALRN KIAA1755 LDB2 LILRA4 LILRB5 LINC00466 LINC00597
LINC00619 LINC02907 LOC100130548 LOC100505659 LOC100506207 LOC100506291 LOC100506457 LOC100506553 LOC100506769 LOC100506795 LOC100507193 LOC100507562 LOC100652768 LOC284688 LOC284798 LOC284998 LOC400752 LOC415056 LOC643733 LRRC15 MAGI1-IT1 MAGI2 MAP1A MAP3K7CL MDM2
MEGF10 MFAP4 MKRN7P MRAP2 MYADML2 NKX2-2 NOTCH3 NRXN2 OGN OLFML2B OMD PALM2AKAP2 PAPPA2 PCDH18 PCDHB4 PCDHB7 PCDHB9 PCOLCE PDGFRB PLAC9 PLPPR4 PLXDC1 PLXNA4 POSTN PRB1
PREPL PRRX1 PRSS35 PZP REM1 RFTN2 RGS3 RNF112 SCRG1 SCT SEC24D SEC61G SGCD SH3BGR SHISA3 SLC14A1 SLC16A8 SLC25A47 SLC35E3 SLITRK1 SLITRK4 SMG7-AS1 SNORD8 SOFU1 SPAG8
SPATA31F2P SPEG SSC5D ST6GAL2 TAC4 TCEAL7 TEX35 TMEFF2 TNFAIP6 TPPP2 TRIL USP6 VCAM1 VGLL3 ZCWPW2 ZNF135 ZNF469
